Organism: Gallus gallus
Source: Gene Ontology annotations
Aspect: biological process
Evidence codes: IEA electronic annotation

Genes annotated directly (2):
- APPL2 (adaptor protein, phosphotyrosine interacting with PH domain and leucine zipper 2): involved in, IEA
- PIK3R1 (phosphoinositide-3-kinase regulatory subunit 1): involved in, IEA

Further genes annotated to more specific terms (13):
ZNRF1, CD36, TAX1BP1, TF, WDFY1, TIRAP, DAB2IP, NR1H3, SQSTM1, NR1D1, MFHAS1, PTPN22, TRIM32

GO term: regulation of toll-like receptor 4 signaling pathway
Any process that modulates the frequency, rate, or extent of toll-like receptor 4 signaling pathway.
Identifier: GO:0034143
Synonyms: regulation of TLR4 signaling pathway; regulation of toll-like receptor 4 signalling pathway
Parent terms: is a regulation of pattern recognition receptor signaling pathway
Regulates: regulates toll-like receptor 4 signaling pathway
Child terms with annotated genes: negative regulation of toll-like receptor 4 signaling pathway (6); positive regulation of toll-like receptor 4 signaling pathway (7)
